Organism: Homo sapiens
Source: DISEASES (Jensen lab), knowledge channel; confidence from 1 to 5

Genes annotated directly: confidence 5, MedlinePlus (8):
CARD14 HLA-B HLA-C HLA-DRB1 IL12B IL13 IL23R TRAF3IP2

Term: ICD10:L405
